GO term: iron ion transmembrane transporter activity
Species: Homo sapiens
Database: Gene Ontology annotations
Description: Enables the transfer of iron (Fe) ions from one side of a membrane to the other.
Identifier: GO:0005381
Synonyms: iron cation channel activity; iron channel activity; iron transporter activity; transmembrane iron ion permease activity; transmembrane iron permease activity
Parent terms: is a transition metal ion transmembrane transporter activity
Child terms with annotated genes: ferrous iron transmembrane transporter activity (6)
Aspect: molecular function
Evidence codes: IBA biological aspect of ancestor; IDA direct assay; IEA electronic annotation; IMP mutant phenotype; ISS sequence or structural similarity; NAS non-traceable author statement; TAS traceable author statement

Genes annotated directly (9):
- MCOLN2 (mucolipin TRP cation channel 2): enables, ISS; IEA
- SLC11A2 (solute carrier family 11 member 2): enables, IDA PMID:39824808; TAS; IEA
- TTYH1 (tweety family member 1): enables, NAS PMID:10950931
- MCOLN1 (mucolipin TRP cation channel 1): enables, IDA PMID:18794901; TAS; IEA
- SLC25A37 (solute carrier family 25 member 37): enables, IDA PMID:35513392; IEA
- SLC25A28 (solute carrier family 25 member 28): enables, IEA
- SLC40A1 (solute carrier family 40 member 1): enables, IMP PMID:12091367; IEA; ISS; IBA
- SLC11A1 (solute carrier family 11 member 1): enables, IDA PMID:39824808; IDA PMID:9730978; IBA; IEA
- SLC39A14 (solute carrier family 39 member 14): enables, ISS; IEA

Further genes annotated to more specific terms (1):
MMGT1
